GO term: cytotoxic T cell differentiation
Species: Homo sapiens
Database: Gene Ontology annotations
Description: The process in which a relatively unspecialized T cell acquires specialized features of a cytotoxic T cell.
Identifier: GO:0045065
Synonyms: cytotoxic T lymphocyte selection; cytotoxic T-cell selection; cytotoxic T-lymphocyte selection
Parent terms: is a T cell differentiation
Aspect: biological process
Evidence codes: IBA biological aspect of ancestor

Genes annotated directly (1):
- CD8A (CD8 subunit alpha): involved in, IBA
